Organism: Bos taurus
Source: Gene Ontology annotations
Aspect: molecular function
Evidence codes: IEA electronic annotation; ISS sequence or structural similarity

Genes annotated directly (1):
- BDH2 (3-hydroxybutyrate dehydrogenase 2): enables, IEA; ISS

GO term: 4-oxoproline reductase activity
Catalysis of the reaction: 4-hydroxy-L-proline + NAD+ = 4-oxoproline + NADH + H+.
Identifier: GO:0016617
Synonyms: hydroxy-L-proline oxidase activity
Parent terms: is a oxidoreductase activity, acting on the CH-OH group of donors, NAD or NADP as acceptor
